norepinephrine-epinephrine-mediated vasodilation involved in regulation of systemic arterial blood pressure
Sus scrofa, Gene Ontology annotations

A process that results in an increase in the diameter of an artery during the norepinephrine-epinephrine response to blood pressure change.

Identifier: GO:0002025
Synonyms: noradrenaline-adrenaline vasodilation involved in regulation of blood pressure; norepinephrine-epinephrine vasodilation during blood pressure regulation; vasodilation by norepinephrine-epinephrine involved in regulation of systemic arterial blood pressure
Parent terms: is a negative regulation of systemic arterial blood pressure; is a vasodilation; part of regulation of systemic arterial blood pressure by norepinephrine-epinephrine
Aspect: biological process
Evidence codes: IBA biological aspect of ancestor

Genes annotated directly (3):
- ADRB1 (adrenoceptor beta 1): involved in, IBA
- ADRB3 (adrenoceptor beta 3): involved in, IBA
- ADRB2 (adrenoceptor beta 2): involved in, IBA
